fructose transmembrane transporter activity
Gallus gallus, Gene Ontology annotations

Enables the transfer of fructose from one side of a membrane to the other. Fructose exists in a open chain form or as a ring compound. D-fructose is the sweetest of the sugars and is found free in a large number of fruits and honey.

Identifier: GO:0005353
Synonyms: fructose permease activity; fructose porter activity
Parent terms: is a hexose transmembrane transporter activity
Child terms with annotated genes: fructose:sodium symporter activity (1)
Aspect: molecular function
Evidence codes: IEA electronic annotation; ISS sequence or structural similarity

Genes annotated directly (1):
- SLC2A2 (solute carrier family 2 member 2): enables, IEA; ISS

Genes annotated directly: enables, IEA (7):
LOC101751878, LOC769554, SLC2A11, SLC2A11L1, SLC2A11L4, SLC2A5, SLC2A9

Shown not to apply (1):
- SLC2A14 (solute carrier family 2 member 14): enables, ISS

Further genes annotated to more specific terms (1):
SLC5A10
